Therapeutic Target Database, clinical trial target

Drugs by highest clinical status
Phase 2: Cemdisiran; ALN-CC5

Function: Activation of C5 by a C5 convertase initiates the spontaneous assembly of the late complement components, C5-C9, into the membrane attack complex. C5b has a transient binding site for C6. The C5b-C6 complex is the foundation upon which the lytic complex is assembled.
Class: mRNA target
Synonyms: C3 and PZP-like alpha-2-macroglobulin domain-containing protein 4
Gene: C5
Target: C5 messenger RNA (C5 mRNA)
